Organism: Homo sapiens
Source: Enrichr library Rummagene transcription factors
Set type: gene sets mined from supplementary tables of open-access papers
Resource: https://rummagene.com/

Genes (471):
ALOX5, SAMTOR, NIM1K, PPFIA4, DARS1, PPP2R5B, UCN2, EMILIN3, CAVIN1, PPP1R15A, COL7A1, BMERB1, PGAM4, ALDOA, HILPDA, MFNG, NOL3, IGFBP5, CTSK, MAFF, PFKFB3, PHF1, MINDY2, CLIP4, SPAG4,
RAB32, SGPP2, CDK19, YPEL5, SRPX, SIRT2, ZFP36L1, MALT1, EFEMP2, BRSK2, DPYSL4, PNMA2, ITPR1, ABCA1, ENO2, VEGFA, IGFBP3, NEBL, SFMBT2, L1CAM, TNFAIP8, DNAH11, LTBP2, TBX6, TMBIM1,
SDC2, TCAF2, PCED1B, NAV1, CALCOCO1, SYNGR3, ZNF654, ZNF395, EFNB3, DUSP5, JUN, FOXO4, LRRC3, PYGL, NEK6, BNIP3L, GYS1, CLDN3, CIART, PGK1, AK9, ZNF250, PXDN, CERS1, DAPK2,
DENND3, SYDE1, KIF3C, LDAF1, SLC2A14, UPK1A, CREBRF, TMEM102, FBXO32, DDR1, DST, FOSL2, CDC42EP3, WDR54, CCN5, NUAK1, JUNB, DPYSL2, P4HA2, CYTH3, GADD45B, TLCD3A, RBMS2, KCTD11, PGM1,
ADM, JAG2, MIF, LRP1, MYH9, UBASH3B, PCDH1, PTK6, SCARB1, TGFB1, CYP3A5, IL18BP, RNF122, ANKS1B, ARL4C, CACNB3, PRTN3, S100A6, MT1X, ARID5A, MYZAP, ANGPTL4, OLFML2A, MXI1, HCFC1R1,
ADAM9, PPP1R3C, GALNT18, TMEM45B, ANKRD9, SLC29A4, QSOX1, ITGA5, KLHL24, SNTA1, MYO7A, PAQR5, TNFRSF10C, TIPARP, CTIF, POLR2M, PTAFR, TNFRSF11A, ZNF274, JPH2, SEMA4B, NAB2, IER3, KRT80, ITGB4,
EDN2, CCDC183, TCAF2C, TBC1D25, PNRC1, SNX25, CARHSP1, NDRG1, VLDLR, MYADM, GFPT2, TSC22D3, TPI1, ALPK3, NCKIPSD, DMRTA1, SLC38A2, FHIP1A, MEX3D, SNORC, TCP11L2, RND3, AK4, DEPP1, OPTN,
NIBAN2, SCN5A, SLC2A3, TMSB10, MEF2A, GAL3ST1, CLIP2, MT2A, SMYD2, FBXO2, SLC25A36, BNIP3, BRSK1, FAM219A, NDRG4, PRELID2, DNAJB2, CHRD, PLIN2, DHRS13, KLF11, EFNA1, SFXN3, ZNF821, BHLHE40,
CCNG2, CAPN12, INSR, ERO1A, HBP1, ANO6, MITF, PRRG4, EPAS1, ARHGEF37, ZNF277, NREP, TNFRSF10A, PPP1R3E, SLCO4A1, ERRFI1, DYRK1B, ATP1B1, RIMKLA, LNPK, DHX32, MEX3B, PLOD2, GPR146, P4HA1,
UBC, PAM, DIXDC1, TMEM38A, ZFP90, POFUT4, SEC14L2, ESYT2, CXCR4, PDK1, BACE2, HK1, OXTR, HECA, VKORC1, TFR2, ZBTB25, YPEL2, VTCN1, CCDC85A, CAPN2, PLEKHA2, PSAP, GSN, PDE8B,
OTUD1, SCAPER, GPI, KDM7A, FANK1, EHD2, SETBP1, PIM1, MNMIP1, INSIG2, SMAD7, KDM4B, SEMA5B, EEF1A2, VAT1, FSTL3, PFKFB4, AK4P3, ALDOC, STC1, MGLL, PGM2L1, FBXL8, LOXL2, FOXO3,
CA9, B3GNT4, EGLN3, LPIN3, ITGB8, APP, ZSWIM4, SLC17A5, PLXNA3, TANC2, DAPK3, SPTB, GBE1, PGAM1, DAAM1, KDM3A, TNIP1, FAM162A, RIOK3, ZNF292, LOX, LDHA, SPACDR, NATD1, TRIM29,
BCKDK, SUN1, PAQR7, PRPH, MAF, TRAFD1, DENND5A, MACROD2, DUSP10, ADGRF4, HOMER3, TBC1D22A, RAB6B, OBSCN, FHL2, GPR157, GPR160, SAMD4A, FOXN3, SPINT1, OPN3, FMNL2, IGFBP6, DPCD, FBXO44,
EGFR, DRAM1, GPNMB, LPP, PKM, AHNAK2, RAB20, RAB9A, ZYX, TTLL3, PRSS53, CNKSR3, PAG1, KLF7, RAPGEF4, TNFRSF10D, SHB, UTRN, TMEM45A, SLC6A6, ACTG1, FLNA, TBC1D9B, MAPK8IP3, EFNA3,
OSMR, BMF, PNCK, CEBPD, NUDT13, RNF24, GAPDH, TMEM74B, MPI, PPP1R13L, S100A4, TRIO, STBD1, ZMAT4, KDM5B, NPEPPS, GPRC5B, BFSP1, RIPK4, MBNL2, PDE9A, ARFGEF3, GCOM1, NPC2, GABARAPL3,
ICAM1, FAM13A, INHA, TNNT1, OGFR, DUSP1, PATJ, WSB1, ZNF358, FAM229A, CAMK1D, MAPT, AMPD3, YEATS2, SPNS2, PPP1R18, AHNAK, TNFRSF10B, NGEF, TSC22D2, NTN4, SHC2, SH3BP2, PPP1R3B, SAP30,
PFKP, N4BP3, ARHGAP29, PDK3, GPR155, HIVEP2, SDK1, GNRH1, SLC6A16, PDE5A, RELT, LRRC75B, AGO4, GNS, CD109, SRRM3, ANKRD37, MAP3K8, MRC2, LAMC2, COL6A2, CP, MAFK, DDIT4, COL6A1,
TGFBI, CSRNP1, ANKZF1, SLC45A3, COL4A3, DSC2, TTC9, PTGS1, RRAGD, DSP, DOCK4, PDGFB, HSF4, SLC75A1, STC2, FYN, HK2, PKD1L2, PPP1R3G, CELF5, LAMB3, GRIN3B, CCL28, ST6GALNAC6, TRPC1,
IQCN, RASSF7, RBCK1, B4GALNT4, MXD1, PHC2, ADAM20, ALS2CL, SPOCK1, GJB3, KLF6, PDLIM2, STEAP3, TRPV4, FBLIM1, ENO1, RETREG2, CASKIN1, ANO9, RASSF1, GABARAPL1

Gene set: PMC7161353-supp 073353.119 Supplemental Tab S8.xlsx-BRCA HRGs Correlation To MBNL2-gene Name MBNL2
Study: PMC7161353
